Organism: Homo sapiens
Source: ChEA3, ARCHS4 co-expression library
Content: the 300 genes whose expression follows the factor's most closely across public RNA-seq samples

Co-expressed genes (300):
SMG1, KMT2C, MACF1, ALMS1, HERC1, SMG1P1, BIRC6, MYO9A, BLTP1, ASH1L, ATM, WDFY3, SMG1P3, PCM1, LRRC37A4P, VPS13D, MED13L, MYCBP2, USP34, DYRK1A, BPTF, BOD1L1, CEP192, DICER1, EP300,
VPS13B, NIPBL, UTRN, VPS13C, WNK1, HELZ, TRIP12, NSD1, KANSL1, KMT2D, HECTD4, KMT2A, RNF169, RPAP2, LNPEP, RPL5P21, KIAA1328, KAT6A, SPEN, PCNX1, YLPM1, SFT2D2, SYNE1, SYNE2, USF3,
NR2C2, ERBIN, UBR5, EIF4G3, MED13, BDP1, MGA, CREBBP, ATG2B, NFAT5, VPS13A, CDK12, TAOK1, UBR4, ATP9B, RANBP2, TAF1, UBN2, WDR7, REV3L, GIGYF2, CFL1, RGPD8, PCNT, SPG11,
TNRC6B, LRBA, DAZL, FRYL, INTU, SCAF8, TCF20, BRWD1, MDN1, AKAP11, AKAP13, SZT2, ARFGEF1, ANKRD36, MTMR3, NCOA2, ARID1A, DDHD1, HUWE1, ZBTB37, USP24, MTRNR2L1, CBL, MIPOL1, RALGAPA1,
RGPD6, PRELID1, SETX, ZNF609, RREB1, HIPK1, RIF1, KDM5A, MTRNR2L6, NF1, CHD2, PRRC2C, PLCG2, TIGD1, TRRAP, JMY, SETD2, MYDGF, ERC1, BRWD3, FRK, SOS2, ARID1B, OSBPL8, AP2S1,
ATXN7, SETD5, KIAA0232, ARHGAP32, ELK4, SMCHD1, NRSN1, JMJD1C, UNC80, TMED9, MTRNR2L11, PFN1, N4BP2L2, TLK2, PHC3, HERC2, BLOC1S6, RBM33, SMARCA2, CHD1, CHD6, NIN, MTRNR2L8, DMXL1, MDH2,
HIVEP2, CHD9, ANKRD17, OTUD4, NUP153, LYST, NBPF19, COX4I1, ZFC3H1, MON2, CYC1, XRN1, CCDC174, CEP85L, INPP4A, ZSWIM6, ZNF518A, PRDX5, CDK13, PRDM2, DDX17, POGZ, DST, CCDC144A, COX8A,
USP25, SLMAP, FAT3, LRRC37A2, UBR3, ASTN2, MLF2, PAXBP1, CHD8, RARRES2P10, RBM15, MARF1, TET2, RHOC, CHCHD2, SLF2, KAT6B, PPIB, FAM13B, PHIP, FNBP4, GPATCH2L, PIKFYVE, TUT7, PSMC3,
CFLAR, RALGAPA2, SRCAP, TRPM7, AFF1, COX6B1, MDM4, MAN1A2, NPIPB4, CNTRL, DMXL2, ATP5MC1, FSIP2, PSMB1, GATAD2B, SHPRH, COPE, DDX6, ATP11B, PRR14L, NUFIP2, BMP2K, MAP3K1, SFSWAP, KDELR2,
PAPOLG, MORC3, SENP6, ZNF37A, B4GALNT2, FAM228B, HSD17B10, ANKIB1, CLIC1, ZC3H11A, WAC, CPAP, TUT4, ARF5, SERF2, DGKH, NEDD4, COX5A, AFF4, HECTD1, AKT3, ATP8A1, PEAK1, CEP350, SNRPB,
FKBP1A, ADAM32, EIF6, SRRM2, MRPL12, ZDBF2, ANKRD36BP2, BANF1, POLR2J3, STAG3, ROCK1, MBNL1, MYO5A, ZNF460, EPS15, ZNF407, KDM7A, PSMB7, SSH2, RB1CC1, GNG5, EDF1, JAKMIP1, DNAJC13, GOLGA2P5,
NDUFS5, ATXN1, DOCK10, HIVEP1, PLCL2, NCOA1, EPB41, CLASP1, NDUFB11, ZBTB40, ADAMTSL3, TPR, USP6, TDRD9, KDM3B, STRN, LRRC37A3, NUDC, BCAP31, RAPGEF6, AURKAIP1, CEP120, AKAP9, ARHGEF12, NDUFA13

Transcription factor: ZNF236 (zinc finger protein 236)
